Gene list: Dux
Species: Mus musculus (genes given as human orthologs)
Database: Harmonizome dataset JASPAR Predicted Mouse Transcription Factor Targets 2025
Link: https://ncbi.nlm.nih.gov/gene/664783
Set type: transcription factor
Association: target gene-transcription factor associations predicted using known transcription factor binding site motifs
Measurement: association by computational motif search

Genes (2500):
PRAMEF7, SPIN2B, VN1R5, ZNF34, EIF1AY, PRL, OR5P2, OR4C15, OR8K3, OR5B3, RBMY1D, H2AL3, ALYREF, MRGPRX1, SYCP3, SSX4B, OR8G5, FBXW12, OR2AG2, TAS2R14, OR7A17, CLDN34, IFNA7, OR7E24, OR7G2,
OR14C36, OR5K4, OR4A16, MSANTD5, TRIM5, SPOP, DEFA6, HSD3B1, OR8H3, SLC22A9, OR5H15, SLCO1A2, RDH16, ENTPD4, PCDHB4, ZNF429, SULT2A1, OR5T2, GZMB, PCDHB5, SERPINB9, OR4B1, CWC22, OR5AC2, OR4D10,
OR10A3, TAS2R10, OR2AK2, CSTA, KLRC1, OR5D3, OR5AN1, CES2, OR4C46, KRTAP10-11, OR6C70, POTEA, KRTAP4-5, OR2H1, GSDMC, OR2T5, CCL21, FAXDC2, PRSS27, CD300LF, LOC107987479, OR4F17, CYP4F12, KLRB1, MAGEB6,
PCDHA9, SPAM1, TNFRSF21, CELF1, OR4X2, NLRP4, BCL2A1, OR4C16, MNDA, OR7G1, VN1R4, OR10G9, ERMAP, OR14A2, OR11H7, BOD1L2, PRR23B, FPR2, TENM4, CLEC2D, PRSS2, HAVCR1, OR10AG1, CYP3A5, OR4C45,
KRTAP4-3, CDC5L, OR4C11, DEFB110, UNC45B, PP2D1, OR52N4, SERPINB3, OR8B12, OR5M11, CLK4, TAS2R13, ZNF845, CHIA, OR56A3, TCP10L, SRP54, CYP4F8, SYN2, PRNP, SIRPB1, MAGEB5, SERPINB6, KLK1, OR3A1,
OR5W2, MS4A6A, SPINK9, POLN, MPG, OR9K2, KHDC1L, ABCA6, MMP25, AHI1, OR2W1, ZNF892, ITGAX, NBAS, TMCO6, THTPA, OR8B3, EIF4A2, LYG1, OR5T3, ASIC5, TMEM35B, NHLH2, TCL1B, PCDHA5,
TREML2, OR10Q1, OR8D2, TSPYL4, OR8U3, SHCBP1, PHF11, FAIM, ANG, CD40LG, PLSCR1, GAL3ST3, MAGEA10, DCBLD1, DDX52, OR4K15, SERPINA3, SPINT4, OR6C3, OR5K2, OR2W3, MRPL32, REG1B, OR5M9, INS,
OR2A4, OR5D18, CRISP1, NLRP9, OAS1, DYSF, H2AB2, ERMARD, CD209, SLC60A2, ANKRD44, TRIM43B, SCG2, RGS18, MAPKAP1, TCEANC, CES1, TAS2R4, STYX, CRPPA, RPGRIP1L, FTO, SLC30A6, ASB4, GABRR3,
TPST2, RASAL3, EFCAB5, OR10A2, GPR22, CLEC4C, KRTAP4-12, GIMAP4, OR4F6, SMIM10L2B, PZP, EIF4A3, TMPRSS11D, TMEM126B, PDCD7, ABI2, BPIFB3, AMTN, OR4E1, APOL3, PLPPR2, XKRX, NRAS, REG1A, NPY1R,
UGT1A7, LIPF, OR9G9, TAS2R46, MYOT, FMNL2, VWA5A, KRTAP13-2, DEFB105B, NOX3, PCDHB6, ZNF780A, SCN1A, AADACL2, VXN, MAGEB18, GOLT1A, HAUS3, OR5C1, H4C15, OR4F29, OR14J1, MTFR1, OR5M8, PLAGL1,
IL17F, LRTM3, OR7D4, PSMA2, OR2Y1, FUCA2, TAS2R42, SH3BGRL, OR9I1, CNRIP1, PCDHGA5, TES, CD36, CXXC1, ESM1, HTR3B, IFIT1B, CYB5A, LAMTOR4, DAB2, DDIT4L, GPX3, MRO, TMPO, RAD51B,
TEX47, CHGA, CIRBP, OR2A14, DSG1, ABCB5, LYVE1, MEDAG, MMP1, ARHGEF12, RLIG1, SAMD7, DDI1, H2AP, CSF2RB, SLC26A8, RPLP2, BRI3BP, USP25, AURKB, CLINT1, FAM90A19, SERPINE3, ZNF329, OR2A25,
OR4C3, TLCD4, ERICH2, COPS2, AADAC, UPP1, MITD1, MRPL30, CLIC5, SERGEF, BPNT1, MGAM2, PLSCR5, OR13C3, PRPS1L1, LTB, MLYCD, IQCF1, COA7, PCDHA4, ABCA9, ENAM, TAF9, OR1A2, CDY2A,
SGPP2, OR51F2, TXK, TRIM28, POT1, TMPRSS11F, OR52E2, SLC38A1, CRYGC, NFKBIE, PCDHA2, TMEM70, FABP2, TMEM69, FMO4, OR2AJ1, FBF1, TFPI2, SLITRK6, OR1B1, CYP2J2, TMEM40, DRGX, BANF2, KRTAP3-3,
H3Y2, OR6C74, OR9G4, PRR9, NUP160, NME5, CHORDC1, GSPT2, OR51F1, NR5A2, ACOT1, YAE1, TEX13D, MCAT, TSPO, SEPSECS, H2BC13, OR6C65, OR10AD1, OR2A1, GDPD4, PCDHGA3, S100A9, HSD17B7, OR51B4,
OR56B2, BMP5, OR52R1, DDX39A, TMEM62, CCDC125, LCN6, NUTF2, LYG2, ECM2, RARB, DNAH12, MBD4, KRTAP13-3, TLR7, PSMB8, OR2T1, PMEL, MFAP5, ESR1, TAAR2, SLC25A31, OR5K3, OR6K3, PATL1,
PPP1R42, OR5F1, SLC1A7, RNASE3, ZNF382, SAXO2, CKAP5, ADCYAP1, EOMES, CD200R1, ATP5MGL, BMX, FCER1A, OR5B2, SCAMP2, MICA, TEX11, OR2L8, SMARCAL1, CHAMP1, GP5, LIPK, TFEC, SCP2D1, CCDC32,
TAC4, PCDHB7, OXGR1, KCNK2, OR10C1, ALDH3B2, SIAH3, CCL11, IDI2, NPR2, YPEL1, KTI12, MPEG1, OR5AR1, ADAM20, SFTPA2, DEPDC1B, FAM170A, PDHX, DCTN4, RPLP1, CWC25, DSPP, GNA15, TAS2R39,
MLIP, OR52A5, PCDHGA8, SLCO6A1, ADAMTS10, MRPS9, CFAP251, CREBZF, PDGFC, PABPC3, AK4, CYP7A1, TNN, RFPL4AL1, GBP2, CCN6, OR7G3, OR5J2, NOL12, SUCNR1, PPIG, JRKL, PSMD11, LIPM, PNLIPRP1,
CDH19, NFIA, TPR, AP1G1, PDE6C, KNSTRN, PCDHB1, SOCS4, ARHGEF7, HSD17B4, DHX29, MTREX, ZFP37, ATAT1, AQR, TPM4, SLC9A9, MMP13, CACNA1A, GRM5, SLC28A2, MS4A4E, CPB1, CDC25A, OR4C6,
RNF121, XNDC1N, ACOX1, TEN1, SLC39A10, OR10H2, OR5M3, SNRPB2, GZMK, CABCOCO1, OR13G1, TMEM71, OR6C75, SNAP25, OR13C8, OR5L1, MRPS22, PLP2, OR51T1, OR8B4, RTTN, PLIN4, HAPLN2, HEMGN, PRPF6,
DCUN1D1, SEC16B, PMPCB, CRYAB, MIB1, SLC38A11, DEFB130B, RANBP3L, CDH12, AKR1B1, ST8SIA3, SPINK13, BOLA2B, FITM1, MRPS10, OR51B6, ZNF536, ADARB2, IVNS1ABP, MRPL40, FDXACB1, OR56B1, MYBL1, CDK4, OR13A1,
PARVA, ADCK2, OR5D16, SPTSSB, TIMM10, PKP3, IREB2, TAMM41, SPAG11A, DCT, RTRAF, UGT1A6, SPMIP2, OR10G6, DMD, ZBTB24, AWAT2, ANKRD37, MCTP2, FGL1, ACTL6A, MXI1, EREG, DNAI3, SLC30A8,
DUSP10, OR5D14, ASCL3, OR6K2, ARSK, SKIC3, MMP3, MEIS1, USP33, VPREB1, SCN4A, UBE2Z, MMUT, GATA4, PFAS, CMC4, PRSS41, GMNN, LAMA4, MYEF2, PABPC1L, IL3, OR2AP1, LRRC69, SECTM1,
OR4A15, ITGB6, RIN3, GRID2, OR5P3, ARMCX3, DIP2C, IGFBP2, RMDN2, ZNF233, COX5B, AKAP4, MS4A14, OR6K6, SMIM31, AADAT, OR4N5, HMGXB4, ZNF561, RIOK3, ALKBH8, CTAGE9, TRPV6, ING3, XCL1,
NEUROD6, MS4A12, PXDN, ANTXRL, PCBP2, CCR5, GARIN1B, PLA2G4C, EPGN, DEFB116, TMPRSS7, HLA-DQB2, PRMT2, TACO1, SOAT1, OR8D1, CSK, CYBB, ITIH2, KLHL6, DLC1, OR6C76, PPP1R15B, QRSL1, CST3,
TMEM92, OR10X1, OR10Z1, DNAH14, OR5M1, OR56A4, GUCY2F, STEAP3, KLRD1, KBTBD4, KIAA2012, PLAC8L1, TMEM119, NR1H4, CWF19L2, AKR1E2, GSTA5, RRAD, EEPD1, PRLR, WTAP, ANAPC15, PRR15, OR52I1, KRTAP5-11,
STMN2, NDUFB5, DNAH5, EEF1AKMT1, GTF2H3, EIF2B1, RGSL1, SPG7, SERPINB2, HYAL4, RGS4, STX19, SCHIP1, NDUFAB1, FHIP1A, JCHAIN, OR4A47, HENMT1, MYOZ2, RPS23, NUFIP2, OR4K1, TIGD2, CENPL, DARS2,
AOC1, TDO2, PDE5A, CYP2A7, EFL1, RNF222, ACSM1, SYNRG, DEFB125, NT5C1B-RDH14, G2E3, TMT1A, MRPS31, MUC19, UBE2L5, TRIM24, CCDC70, PATJ, NUP98, PGAP2, CCL23, WDR17, TEX19, SWSAP1, FBXL15,
OR51Q1, GPR107, SLC52A3, GIMAP5, ODAM, ZC3H13, MORC1, OR2J2, PCDHAC1, EVI5L, SPAG6, SLC22A6, BORCS6, AADACL4, BCL10, WDR45, DEFB132, NXF2, SEMA6D, NLGN3, MACC1, GALR2, VPS72, SPTA1, STK24,
AQP9, ACE2, ZFP57, SULT1B1, ADPGK, DNAH7, UGT1A1, TBC1D1, DIRAS2, DDX59-AS1, NLGN1, CIMIP7, OR2F2, ZNF775, COLEC10, RGS6, OMA1, CXCL3, NHLRC3, LRIF1, CENPA, LMOD3, ALDH1A1, MDC1, ANXA10,
NIPSNAP3A, PTRH2, CNGB3, LRRIQ3, FNDC7, FPGT, A1BG, RXFP1, OR2L13, TMEM167A, MAGEB16, PMFBP1, SFPQ, MARK1, BORCS7, FAM221A, IARS1, FMNL3, CITED4, TMBIM1, BHMT, OR6C6, HCK, SLC26A3, ANO4,
GJB6, SYNDIG1, MYNN, IZUMO3, ARHGAP29, AMELX, RIPK2, ZC3HC1, PLXNA2, ZMAT2, OTOGL, SCN8A, DDX11, IL1R1, FCRL1, HSD17B13, QTRT2, ISCA1, LRRC74A, ZNF724, IDI1, DEFB124, WDR74, THEM5, KIF4B,
METAP1, PCSK1, PCDH17, SMIM45, AGXT2, OR52E6, KLK8, OR4C12, SENP2, TSHZ1, AKR1B10, KLRK1, TRAPPC12, TRMT10A, AK8, SPATA31G1, FCRLA, PHYH, TAAR8, POPDC3, ATP6V1G3, DCTD, PCDHA11, KRT8, ZNF334,
BBS7, XIRP2, PCBD1, FSD2, SLC35E2B, DCSTAMP, OR10W1, BFAR, SPATA24, CD74, PKDCC, GPR149, NEK9, SMU1, ECHDC3, NME9, PKIG, PHOX2B, TBCEL, ARHGEF25, MPZL3, POLR3B, FER1L6, ZNF212, LYRM2,
CDK14, ACOT4, NXPE4, LGI3, TMEM81, PNRC1, LRTM1, PDGFRA, LECT2, CLCA2, SPIDR, MICAL1, DYNC1I1, EPS8, KCNU1, ARL8B, MTTP, FGD3, ARHGAP40, MICU3, WDTC1, USH2A, PRPF39, SOX6, FBXO43,
SH2D1B, FBXO34, IDS, DRC9, NANOS2, UBAP1L, FAM216B, IL33R, CTR9, PMP2, ADAP2, LIPT1, TMEM33, AKAP12, MFN1, PKMYT1, CDK12, IMPG1, TGM7, CYP2R1, GALK2, SRPK2, GNPNAT1, SLC7A2, PDCL3,
SELE, CBX5, RMDN1, KRTAP11-1, PPBP, PSME1, DTNA, BLMH, CLASP1, USP2, DTD2, MRPL41, UCMA, SLC12A8, DNPH1, TCF7L2, STARD3NL, PPP1R2B, SAXO5, GABARAPL2, FATE1, ADAMTSL1, NSUN7, GLTPD2, EOLA2,
ALCAM, ZIC3, MBIP, HOXA2, TYW1, ARL14EP, GNGT1, SLC35D2, RDX, FPGT-TNNI3K, GRPEL2, PNPLA8, GZF1, RPP40, RNF212B, RIMBP2, MEST, RARS1, PPP2R1B, PBDC1, OR4E2, RFPL4B, FSHB, RFWD3, GLMN,
THOC2, KLB, GSTP1, S100G, DPH7, OSR2, CLDN10, TGM5, SMCO3, GPRC5D, BSX, ZBBX, SCAMP3, ARL14EPL, CLEC4M, OR6N1, GREB1, KCTD14, LNX1, MTLN, BARHL1, OMG, SIMC1, NEDD1, AKNAD1,
ZNF692, PSMB1, TBP, HNRNPM, PM20D1, SGK1, DAPK3, SMPX, NKX2-2, JPT2, LYPD5, IGSF6, GPR75-ASB3, GPR75, NOTO, SPATA6, DHRS7, PPIL1, LELP1, OAS3, SERPINB12, HBS1L, SLFN12L, DMAC2, PSAT1,
C8A, CPA4, REP15, OR8K1, MAGED2, SPG11, TSHB, LRRC43, IL31, BRD3, FAM151A, SYTL5, PRKCQ, MAIP1, DPPA2, GOLGA8G, CCDC50, UBL4A, HPSE2, TBL2, CT45A10, GINS1, DUSP12, EBPL, IFNK,
C1QTNF5, TAS2R3, INSIG2, CRTAC1, LIPH, KPRP, IL12RB2, IST1, RUNX2, NPHS2, SERPINB5, IL18, ATP2B4, TRPV2, LVRN, CALB1, HOXD9, LRRC3C, CCDC59, TNFSF18, MGAM, PGBD5, SLC39A2, PDCD1LG2, SPX,
ZNF638, RDH11, RAD21L1, PCDH10, ASIC4, TRIT1, LINC02268, OR8I2, DDIT3, CHI3L1, SPCS2, CD3D, THBS1, UNCX, VGLL3, DBX2, ACTR6, CPXM2, SPINK14, OR9Q2, EYA3, VBP1, DRC2, SPC24, CLEC10A,
FANCI, CCDC169, HTR2B, CADPS2, OSTN, DDAH1, SPATS2, TWNK, PTPN18, NDEL1, ZCCHC10, LMNTD2, BPIFA2, MED7, KERA, PCDHB9, TAB1, OR4D6, RAB38, PALLD, OTUB2, NDST3, DERL1, MYO5B, NXT1,
FAM181A, ZNF226, LAMA2, NETO2, TGM6, OR8U1, CTLA4, RAD17, LCP2, DLST, PROX2, NT5E, DSC3, OR9Q1, SCRG1, ZNF239, ATF6, CTXN2, KIF18A, METTL15, PPP2R5C, C1QTNF9B, TOMM7, OR1J1, DRP2,
NOX4, TCERG1, PLA2G5, PCDHA8, MMP7, SLCO1B1, SULT6B1, BAG4, LSM1, OR52N1, MTMR2, NDUFS3, MT4, CNBP, SFMBT2, FLG, SPMAP2L, METAP2, CD83, STAP1, UGT2A1, OR13D1, XRCC5, ATP6V0A1, MTFR2,
RNFT2, SPRING1, TRAPPC5, GOLPH3L, ANKRD34A, DHRS7C, SPEM3, SFT2D1, PSMA5, SH3BP4, GPR158, PIWIL1, GPRIN1, CMAS, NDST4, TMEM236, DEFB118, EIF5A2, GORAB, GTF2A2, EPPIN, PIK3IP1, TM9SF4, RPL3L, TSPAN32,
ARL8A, CLCA1, THUMPD1, LIPE, LZTR1, GPR34, CPAMD8, IGBP1, ISY1-RAB43, ASGR1, BRMS1L, RIMKLA, ZNF180, SLC6A2, AGBL4, RHOG, UPK1B, SNRPD2, POGLUT1, CYP4F2, USP18, SFTPD, FRAT1, NMNAT2, ACAD9,
AICDA, LRRN3, SPARCL1, G6PC1, NSFL1C, IL18RAP, ARTN, PLPPR5, OR2AT4, HMMR, NUDCD2, OR5V1, DTD1, RTN4IP1, CATSPERH, FRMD7, KLK9, UTP6, DBX1, SEZ6, ACYP2, PLP1, UBE2D3, GDA, OR11G2,
RIC1, SH2D7, TMEM225, AASS, TIMM9, CRYGS, ZNF202, NEDD9, SIRT4, DEFB128, LRRIQ4, MGP, SP8, OR5AL1, ZNF354A, TMEM86B, VMA21, FZD2, DRD3, SCN11A, IBSP, SLC19A1, SMN1, DNM3, APOM,
CYP4X1, UBXN11, NXT2, ASB13, ACTL7A, MS4A7, SEC23A, FCGR2C, TIMD4, OR10H3, LEPROT, LRRIQ1, OSBPL7, CASS4, OR52N5, A2M, FAM81A, GPNMB, PCDHA13, CABLES1, TAF13, DHDDS, NAT8, RUNX3, LYZ,
UMOD, REEP2, OLFML1, CAPZA1, CPNE4, TMEFF2, OR1M1, AZIN2, PDZRN4, FAM186A, NRK, TMEM260, KLHDC10, CCL7, MLF1, SLIT3, ROBO2, SEH1L, OR2A2, MMP9, TSBP1, APBB1IP, TLN2, HCFC2, C3AR1,
SBSN, DUOX1, BDH2, MROH9, EMC2, VSIG10, WFDC10A, FYCO1, YIPF7, COL25A1, TUBA3C, UTP23, SPATS2L, MRPS35, EBI3, GLYATL3, DPEP2, MYBL2, B4GAT1, MSMB, OTUD5, RPL5, TTF2, SAYSD1, FOXL2,
CCDC178, TLR1, ROGDI, PDZD2, SLC3A2, ICOS, OPRM1, DPAGT1, NME8, ZNF519, MUSK, HBQ1, CAPSL, COPS8, TINF2, LIMCH1, OR5A1, AARS1, HAUS2, LRRC57, DYNLRB1, TEFM, MIER3, TEPSIN, NDUFAF8,
SCN2B, SERPINB10, EPX, ARSI, VIPAS39, KISS1, VTA1, OR4P4, GALM, DAW1, TNFRSF14, CA1, MKLN1, POLG2, EVA1A, EPCIP, PCK1, GJA5, ACTBL2, HS3ST1, IQCF6, POLR1D, SGCG, DPF1, IL36G,
SMPDL3A, AGPAT4, IFT122, PGR, LMNTD1, CCDC91, CTSG, DCN, RAB6A, STON2, MTERF2, KDM5D, MOSPD2, SLC31A2, AGA, WIPF3, SLC18B1, UTP11, RPS9, PSMA7, IL6, ZNF655, ADAM9, TM2D2, PRSS35,
SPEF2, GAS2L3, HNMT, PCDHB3, SMIM35, USP4, TNR, SLC9B1, CHRNB3, NTF3, LGSN, TYSND1, ACTR10, SCN3A, GREM2, TOLLIP, CXCL10, GPC6, KCNV2, KLHL24, NTAN1, GPR55, PRSS37, IL18BP, ZNF800,
GABRG2, EPSTI1, SPINK2, TPP2, OR5AP2, DNAJC5, GXYLT1, SERBP1, RAB3IL1, BEST1, SNX32, ITGAD, FKBP9, SPICE1, MCRS1, GEMIN6, RGS21, OR52K2, UXT, TESPA1, ABRAXAS2, LAGE3, ADRB2, GALP, ACOT9,
AFM, IL5, CXCR1, FAM32A, POPDC1, OR1N1, KLHL36, TRIM15, GATM, CPXCR1, CDADC1, ADAMTS20, GLIPR1L2, LIX1, SCGB1A1, ANO10, ALMS1, NLRP2, SLTM, ZNF582, MRS2, NDUFB1, LUM, OR5A2, MTNR1A,
NLRP14, ARF4, GTF2H1, HPS5, AP4S1, FGF19, UBQLNL, GPAM, TTC36, CD163L1, SAXO1, MYLK4, SERPINC1, SCFD1, ADAMTS8, TNMD, CD1D, TERF2IP, KARS1, AEBP2, MED27, CCL8, LOC124905743, CD247, RIMBP3C,
CLDND1, CBR1, SPZ1, IGIP, MAGEC3, RALYL, RFXANK, SYT4, LRP10, TRIM38, ETNPPL, FGFR1, EDA2R, GALNT17, OR10K1, ZNF260, HOOK2, GJE1, SH3RF1, ADORA3, TMIGD3, AARSD1, XRCC4, DENR, COQ7,
TRAPPC3L, PCDHGB7, CNTN3, GSTO2, MAP1S, FGB, ADGRG7, AIMP1, CKAP2L, CTSC, MCTS1, TMC1, NEU4, CCL28, IFT88, TOP2A, RNASE12, PDE4D, RNLS, GPATCH2, SPATA17, TMED5, CASP9, SCN2A, CYLC1,
RRH, PARD3, UTP15, ANKRA2, MRPL52, CCDC3, KRTAP3-1, SYT1, CD38, CDRT4, IPO7, AFMID, ARAP1, JAKMIP2, XPNPEP2, LASP1, MAP4K2, GAL3ST4, LRRC19, B4GALT7, CORT, NCAPG2, AXIN2, GPR65, OR2D2,
ATP13A5, GP2, NKPD1, PLET1, UTP14C, MPZ, CMTM6, ALPK2, OR8B8, THEM4, OGN, TAS2R60, TSPAN8, SMIM43, CEACAM21, SLC35H1, ECI2, LSM10, CIROZ, HACL2, CRYBA4, IFIT2, OR52P1, ACADS, ITGB1BP2,
ADPRHL1, NUCKS1, NCR1, SNF8, SNX2, MYO1E, ENO1, ADRA1B, RASSF10, SDHAF1, ISG15, HAT1, RCHY1, SLAMF6, NOVA1, VWC2L, RIMOC1, TIMM10B, SNX7, VEPH1, ETNK2, METRNL, COX7A2, STRIT1, RRP1B,
CCDC6, KAT2B, RCC1, PMCH, ASCC3, SPINK5, SDHAF3, CCBE1, ADI1, DPPA4, USP39, SEMA3E, LGALS8, EFNA4, SLC22A13, MPZL1, DLG1, SLC10A2, BUB1, ACTR5, DEFB136, PNMA6F, TTR, ANKRD34C, AKAP3,
HSPBAP1, ZNF558, MBD3L1, RPS6KA5, CEBPD, FTL, SSRP1, P2RX3, PAFAH2, PIH1D1, ADH7, CS, HPGDS, SPATA45, CTCFL, CLTA, ISL1, ZDHHC6, CCDC73, ACTRT1, OGT, PRR14, TOMM20L, CCRL2, CARD6,
CRYGN, FAM204A, ASAH2, ACKR3, S100Z, ABRA, RCAN2, PIK3CG, CKS1B, LIAT1, CBLIF, IMPA1, TNFSF13B, GJD3, MYRFL, PCDHGC3, LOC112694756, ENGASE, DBR1, NAB2, GALNTL6, OSGEPL1, C1QTNF7, CCN5, THUMPD2,
VIRMA, TP53RK, SERPINA1, FMOD, BEX4, DCAF7, F12, ELOVL3, STK26, ARHGAP6, BBS4, CHGB, NTS, SALL2, RPTN, ANO3, CCDC170, PTPRU, OR2I1, HEPH, ZNG1F, DLX1, TTC28, ATG2A, RAET1E,
OR56B4, ITGBL1, CHEK2, IL6ST-DT, PPEF1, TNS4, CCDC196, NECAP1, EHBP1, RUNX1, IKBKG, FAM3A, FGF10, UBXN7, ASDURF, FAM50B, MLLT10, FAM13C, PDZK1, MS4A1, ZNF768, GCN1, HPS6, TECTA, TMEM232,
FCRLB, MKI67, MED24, B3GNT2, ARHGEF3, OR8G3, PFKM, SPATA31F1, PTGER1, FGFBP1, HECTD3, DGKE, EXOC7, GAP43, RANBP6, LONP2, NTM, FOXN4, HTR1F, FABP9, OR6A2, CFAP52, MINDY4B, KIR2DL4, SLC16A12,
POU6F2, KCTD1, SLC9A7, TTC23, LRP11, CFAP96, IFT57, OCSTAMP, PLXDC2, IFT43, OR2A5, MYCBP, ATP2B1, TMCO5A, DDC, GLIPR1L1, CRISP2, HCCS, GSTM2, MYZAP, GRAMD1C, NKX2-6, MAP4K5, BRIP1, INTS10,
ITGA6, GNPDA2, CRISP3, KLK6, ZNF446, MINDY4, SUCLG1, MED15, CILP, WDR24, PLEK, MSTN, DNAJC9, KRT39, GABRG1, SLC6A19, H2BW1, HSBP1L1, EXO1, PRTG, DIAPH2, FBXL12, POC5, DUSP11, KHDC4,
PPP6R2, ATP5MC2, AKT2, TEKT1, GSX2, PRPF3, FAM9B, CHCHD4, RPS14, ATG4A, ERVFRD-1, SULF1, LRRC31, LRRD1, CCDC154, POU1F1, LCTL, NKIRAS2, DYNLT2, SHCBP1L, RPGRIP1, PAQR3, ABLIM2, OR5I1, PBLD,
SELENOS, SCML2, UBE2D2, STAP2, DACT3, VSIG2, GOSR2, CHTF8, UTP4, DERPC, ISLR, ISLR2, HYDIN, SST, SYNC, OR13F1, ESRRG, COL3A1, CCNG2, HOXA1, OR9H1, ZBTB11, BTLA, UNC93A, VPS33A,
NKAPD1, HEATR6, TLE2, SSTR1, IL17RD, PTH2R, CNEP1R1, LANCL1, BTN3A1, P2RY12, PSMA8, GTF3A, RNASEH1, OR4D5, ASIC1, GCNT4, GLOD5, KCNC1, LYRM9, MTMR9, SEC11C, SCAND3, CABP2, FYN, CEP20,
SLC5A1, CATSPERB, FAF1, CDCP2, TAS2R7, TMEM163, TRAF5, SFXN4, ARX, RDH14, ATP5MJ, XRN1, SPTLC3, OR52B2, CCT2, MTMR10, KCNC3, APLNR, DNAH2, LANCL2, JAGN1, BRS3, DHPS, OR51A7, CPVL,
NUP210, RNPC3, ARAF, ITGB1BP1, MTRR, FASTKD3, FANCM, GPR15, SEMA3A, TACSTD2, SPAG5, YDJC, PLAAT3, SEMA5A, RIT2, WDR54, DPY19L3, ATG13, MRAP2, SESTD1, HMX3, WDR46, OR52M1, RPL36, PRIMA1,
LY6L, POU3F4, GBP4, GRIN3B, FGF20, PCDHGA6, SETD6, COQ5, FSCN3, SPCS3, SNX16, SSPN, FAM117B, CD69, PAX1, CDC7, SLC48A1, ACSL3, ERP27, RHBDD2, CD2BP2, SLC5A12, OLFM4, SEL1L2, CATSPERZ,
CFAP91, RPS13, TXNDC8, SPINK1, ZNF606, TRAPPC13, SHLD3, UBAP1, MOGAT1, GAS2L2, GNAI3, GCNT3, PTCRA, GAD2, TACC1, PSMC3IP, SDR16C5, MCM9, LIN37, DBI, POC1B, KBTBD6, FOS, CD5L, DMXL2,
RASSF8, SDC4, OR10P1, ZNF609, COX6C, CBX2, OR52B6, CSF3, NOTCH3, ADRA2A, EMC3, FANCD2, GRIPAP1, CD79A, CDC42SE2, LEAP2, NOL10, OLR1, OR51I1, FRRS1, CPLANE2, TTI2, SLC26A2, ARL13A, GPR52,
CD163, SPNS3, ASCC2, FAM168A, UBE2E2, LRRC10, CHPF2, SMIM9, EML2, GNG3, GATC, TRIAP1, IRF7, RAB40C, CUL5, MYLK3, FOXD4, LRRTM2, SLC17A6, SLFN14, POLR1E, ADAD1, LRCOL1, UQCRQ, PKHD1,
CFAP144, PDE2A, ARL11, CASP8, NUBPL, DDR2, PLPP1, DEPDC1, CD82, SMIM23, VDR, ASPN, URAD, KRTAP8-1, SRFBP1, BST2, GCA, ECHDC2, EBAG9, MOCOS, CYP2E1, SGF29, KCNJ6, ALDH1B1, VSIG1,
KDM4C, GTF2B, GPR160, USP6NL, OR51E2, TPM2, IL1RAP, PXT1, EGFLAM, RXRG, TCHH, STARD8, FRMD5, LRRC59, ITPR1, CSTF2, ZFP1, STN1, BTBD8, WDR5B, NAMPT, GTSF1, RNASE9, HP1BP3, SLC8B1,
DSG4, TM4SF20, SMOX, ALG2, CALML5, BAG3, SSC4D, ANKRD6, RBM7, TRIM44, EXOC3L2, LNX2, SLCO1C1, KCNMA1, PPP2R2B, NDUFA9, GUCY2C, LTBP4, FCER2, INPP4A, CBX1, ARSJ, SBDS, ARMCX5, GPRASP1,
GDAP1, RCSD1, TIMM17A, PATE4, THAP2, OSBPL1A, UQCC4, LY9, HCN1, ABCG2, CCDC71L, FAM187A, ETFBKMT, BCL2L15, LRRC27, OSER1, KIAA1210, FA2H, TRMT5, CEP85L, MEIOC, DKC1, MAP3K11, WASF1, CDC40,
POU2F3, ZNF346, B3GAT3, MTFMT, SLPI, TAF1D, DTX1, ZWINT, RNF148, LSM8, GIMAP1, TMEM63A, BCL2L13, MYBPC1, ZC3H4, RCC2, CMPK1, ERCC6L, LRRC9, CGREF1, OBP2B, TMPRSS5, AGK, FAM133B, CNIH2,
ZNF598, CENPQ, GARIN2, ACBD7, KCNK1, TENT5D, TRIM45, LIPT2, FABP4, AHNAK, PTRHD1, PHEX, ITGAE, RABAC1, MMACHC, NAA15, WDR38, CCR1, CD320, SLC71A2, IFT56, MYORG, BPIFB4, NUP43, COX17,
DDO, RAD51, TUT1, EDA, SLC2A2, POLE2, SAMM50, IGSF11, CR1, BGLAP, GPRC6A, TRIM71, ABCC3, LRIG3, GJC3, SIX6, ERMN, ACMSD, RPUSD3, E2F2, TBC1D30, CCNB1IP1, PARP2, RCAN1, TUBGCP5,
PIPOX, GDNF, BLCAP, L3MBTL1, SNN, HEPHL1, HSP90AA1, DHRS13, TIMM44, SAP18, FOXRED1, OR4D2, ZNF786, RASGEF1C, SUB1, RING1, P4HA2, TCP11L1, FGF1, PTPRR, NSF, NME1, CD70, NEMP2, TMEM221,
TRHR, A4GNT, ANKUB1, CXADR, TF, F5, CFLAR, CD53, BHLHE22, SLC9A1, CMTR1, TSR2, PHC2, MBD1, CNIH1, METTL25, MNS1, LYAR, ZBTB49, PRKD1, PRSS12, ZNF791, MAPT, TSLP, REDIC1,
SEPTIN14, CCKAR, MTX3, DISP1, ARMC2, LPAR2, ALKBH3, OR4C5, GKN1, SMTNL1, DHX36, PCDHGB4, ITM2C, GPR6, GC, AURKA, CSTF1, SCN10A, LRRC47, MTX2, TMX2, OIP5, NUSAP1, STIP1, TRMT2A,
KIAA1143, KIF15, RANBP1, SPRYD3, NCBP1, TSTD2, ZNF711, MRPL35, EFCAB10, SWI5, TXLNB, HESX1, TRIM26, LY6D, FAM237B, SHROOM3, DOCK1, CYP4B1, ZNF2, LIN54, NCEH1, ABTB3, TK2, YOD1, OR4K5,
SPATA31H1, NMU, CCDC82, SIGLECL1, GIPC2, FBLN7, AS3MT, BRCC3, SLC25A46, CERS6, BRIX1, GPHB5, PROP1, MOAP1, LYSET, DOCK2, CABS1, MMP2, HMGB3, ATP6V0A2, COG6, ZNF532, SYP, CD4, FYTTD1,
SLC25A5, BLTP3B, TRAK2, STRADB, EPS15, RRAGA, CHD1, MCEMP1, RPL7L1, MMP27, C1R, ICAM4, FAM53A, LRGUK, FOLH1, PCMTD2, RAB34, TRIM13, SREK1IP1, EXOSC4, IRF4, ANXA7, CYB5R1, GML, UNC80,
GP1BA, ABCA8, SH2D4B, IAPP, SUSD6, DEFB4B, NYX, ERFE, AVEN, TMEM94, APPBP2, RNASE7, DNMT3L, DYNC1H1, KIFAP3, DPH5, TGFBR3L, PRP4K, ART4, GYG1, SLC28A1, PIGU, APBB3, SLC35A4, ALDH8A1,
CXCL9, TOP3B, RBBP5, BIN1, KLF18, ZFP82, TDRD9, MCRIP1, ZBTB32, SLC1A4, HPSE, TESK1, DMTN, SCNN1B, CCDC190, DIS3L2, ITGA10, NEDD4L, MBD3L5, TRPM8, HJURP, TIAM2, ARID1A, HSFY1, EIF3L,
ZNF281, DEFB113, AGBL2, KAZALD1, SECISBP2L, DDX49, COPE, SLC20A2, FAM171B, ANKH, RTF1, TBC1D22B, TMEM217B, ATF6B, PRSS38, ACOT6, MAPRE2, KANTR, CCDC124, ALKBH5, HACD3, AMPD3, OR2B6, GTF3C5, KRTAP15-1,
SF3B1, PTGR2, KCNS1, FBXL2, OR9A4, TDG, RETN, RPL23A, OR2T8, FCAMR, ZNF521, CCDC191, PI15, RAB43, RAB2A, KRTAP24-1, KIDINS220, SEC14L2, AVIL, VWA5B1, ANP32A, TPO, WDR70, BABAM1, CDC34
